Relations of Homo sapiens FGFR2 in MSigDB transcription factor motif sets, through Pathway Commons

FGFR2 has its expression controlled by ELF2; ESR1; ETS1; ETS2; POU2F1; POU3F1; POU3F2; SOX5; SOX9; SRY; TEAD1; VDR.